Organism: Mus musculus
Source: miEAA, GO Annotations indirect mature

microRNAs (14):
mmu-miR-1199-5p, mmu-miR-1b-5p, mmu-miR-297b-3p, mmu-miR-34b-3p, mmu-miR-466a-3p, mmu-miR-466b-3p, mmu-miR-466c-3p, mmu-miR-466d-3p, mmu-miR-466e-3p, mmu-miR-466m-3p, mmu-miR-466o-3p, mmu-miR-466p-3p, mmu-miR-467g, mmu-miR-669m-3p

microRNA set: synapse assembly involved in innervation (GO:0060386)
